# LHX9 (LIM homeobox 9)

Organism: Homo sapiens
Source: ChEA3 tissue library, heart
Content: genes co-expressed with the factor in samples of this tissue

Co-expressed genes (300):
PFN4, AC002985.3, INMT-MINDY4, CEACAM21, TSEN2P1, NOX3, ZFP91-CNTF, RP1-101G11.2, IGLV8-61, CATSPER3, SKAP1, IGHV5-51, ZIM2, AQP7P3, CHURC1-FNTB, NPM2, ARPC4-TTLL3, C10orf95, LYG1, CFAP161, CRTAM, AC008074.1, RP11-1012A1.4, PMF1-BGLAP, PPP1R36,
TSKS, ZMYND15, PRRG2, EHF, CNTN2, VWA3A, C8G, IL36R, RP5-874C20.8, KIF19, WDR49, TSNAXIP1, ZHX1-C8orf76, CCDC158, EAF2, FCRL1, RP11-793H13.10, CD247, TREM2, CES1P1, KRABD1, LY86, PEX11G, COX7A1, WASHC3,
MCF2, CD3E, HCST, FAM81B, PARD6A, CTD-2027I19.2, CAPN14, S100A2, CCDC62, PSME1, ADAMTS7P1, EFHB, ANGPTL5, ZNF622, MPL, ALOX15B, AGMO, PLA2G12B, ZFP69, RBAK-RBAKDN, CALCR, DPEP2, EXOC3L4, TMEM63C, COX7A2,
ASIC4, ELL3, CA9, AURKC, THSD7B, DTX2P1, TBC1D10C, C1orf54, AC084219.2, ATOX1, SLC25A3, ZNF653, MTMR14, GLT1D1, ZNF222, UCP1, EIF1, LIPT2, FAM149A, FAM13C, SHLD1, KHK, ETFDH, NPY5R, ZNF670,
GDPD1, VIP, MAP7D1, RAD51C, CYP7B1, RUNDC3B, IFT54, CDKN3, SCGB2B2, ASIP, ANO4, MUSK, TTC21A, ZCWPW1, CRHR2, SGK2, SLC15A1, CEP19, BTBD8, DNAAF11, HEXIM2, KIF25, DCAF6, SH2D2A, PIWIL4,
MYL2, PRIMPOL, RASGRP4, TTC16, IL2RB, COP1, ASB14, WSCD2, SPMIP6, LRRC34, IL18RAP, UBE2M, RNASEH2B, RASAL3, MRPS22, INTS9, GET3, RBM34, CCDC47, LRRC23, IL34, DMC1, TSPAN1, FLT3LG, IL20RA,
ZNF18, ZNF846, RPGRIP1, C11orf52, ALKAL2, CD81, WDR25, RP11-343C2.11, LRRC27, LRP5L, MTIF3, BATF2, AC007192.4, ABCC8, CRYZ, MAGOH, MYRFL, ZNF696, ZNF34, PSAP, GFRA3, UQCRC1, TMEM217, TYROBP, REM1,
HDDC2, CTD-2583A14.10, RAP1A, CCDC167, TRAPPC13, KLHDC9, RP11-762I7.5, KLHDC1, AQP7P2, NFKB1, PNPLA4, NOP10, ASB9, NSMCE2, AQP7P4, UQCR10, DLGAP3, TMEM39B, INO80B, CSDE1, NUDT6, TDRD1, FABP4, PCDH19, CTD-2192J16.17,
NMB, MAEL, VPS37D, PAK3, ANKDD1A, GFAP, ENOX1, VAV1, P2RX5, DSG1, HYI, SPIN2B, MRPS15, S100A6, AIMP1, SLC9A5, CRACDL, SCNN1D, TOR1AIP1, MRPL47, PTPN7, MTM1, TSLIG2, ZNF576, MBD2,
ZFYVE21, ZNF223, THYN1, CHURC1, GFRA2, CXCL10, RP11-468E2.4, SPAG7, PSME3, SNCG, FBXL5, INTS8, FRMPD4, HAUS8, DZANK1, CCDC61, MAT2B, HLA-DRB5, KIF17, PSMB7, NEK11, ZDHHC1, EBNA1BP2, FGD3, CXCL3,
ATP5MF-PTCD1, LARP7, BOLA3, STK32C, GCHFR, VILL, SNHG28, ZNF461, OPTN, PTCD3, PACRGL, TDRD7, ENTPD3, ZNF346, FSAF1, MAMSTR, ACTN2, DYRK4, ZNF182, EIF2B3, P2RX4, PTS, BIVM-ERCC5, CAST, ZNF221,
SLC17A7, AOAH, MLH1, FBF1, PEX3, GLMN, PLS1, TRIM63, DCPS, PMFBP1, MSL3, VASP, LIMCH1, RAPSN, TXNRD3, UBE2F, FAH, PARP6, SLC44A3, FRRS1, GDA, ACP5, TMEM59, FBXO16, ACTR5
